Organism: Mus musculus
Source: Enrichr library MGI Mammalian Phenotype 2017
Set type: genes associated with a phenotype

Genes (20):
- Bdnf (brain derived neurotrophic factor)
- Ikbkg (inhibitor of kappaB kinase gamma)
- Ilk (integrin linked kinase)
- Irf6 (interferon regulatory factor 6)
- Itgb4 (integrin beta 4)
- Krt14 (keratin 14)
- Krt6a (keratin 6A)
- Krt9 (keratin 9)
- Lmna (lamin A)
- Map3k1 (mitogen-activated protein kinase kinase kinase 1)
- Mapk9 (mitogen-activated protein kinase 9)
- Nfkbia (nuclear factor of kappa light polypeptide gene enhancer in B cells inhibitor, alpha)
- Plec (plectin)
- Rabgef1 (RAB guanine nucleotide exchange factor (GEF) 1)
- Rarg (retinoic acid receptor, gamma)
- Rgn (regucalcin)
- Rock1 (Rho-associated coiled-coil containing protein kinase 1)
- Rxra (retinoid X receptor alpha)
- Syne2 (spectrin repeat containing, nuclear envelope 2)
- TP63

Gene list: MP:0002655 abnormal keratinocyte morphology
